Gene set: PMC3102668-pone.0019774.s021.xls-LR9 Vs LR8-up Regulation-Human Gene
Species: Homo sapiens
Database: Enrichr library Rummagene signatures
Study: PMC3102668
Set type: gene sets mined from supplementary tables of open-access papers
Resource: https://rummagene.com/

Labelled up (54):
ACACB, ACADM, ACO2, ACVR1, APOE, ARHGDIB, ARPC1B, ATG4D, ATP5F1B, ATP5PO, ATP6V1E1, ATP6V1G1, CA3, CETN2, COX17, COX7C, CXCL1, CXCL2, CXCL3, DCN, EGF, ENO3, FCGR3A, FCGR3B, FOS,
JAK1, LAMP1, LDHB, MMP2, MTA3, NDUFB6, NDUFB9, NEO1, NME1-NME2, NME2, NME2P1, PFKM, POLR3A, PSMB5, PSMB7, PSMC5, PSMD4, PTGS1, RAD23B, RPL14, RYR1, SCD, SREBF1, TAF5, TNFSF13,
TPI1, TUBA4A, VPS37A, YWHAZ
